Organism: Homo sapiens
Source: Gene Ontology annotations
Aspect: biological process
Evidence codes: IBA biological aspect of ancestor; IEA electronic annotation; ISS sequence or structural similarity

Genes annotated directly (5):
- CCNB1IP1 (cyclin B1 interacting protein 1): involved in, ISS
- MSH5 (mutS homolog 5): involved in, IBA
- RNF212 (ring finger protein 212): involved in, ISS
- RNF212B (ring finger protein 212B): involved in, ISS; IEA
- SYCP1 (synaptonemal complex protein 1): involved in, IBA

GO term: chiasma assembly
The cell cycle process in which a connection between chromatids assembles, indicating where an exchange of homologous segments has taken place by the crossing-over of non-sister chromatids.
Identifier: GO:0051026
Parent terms: is a cellular component assembly; is a meiotic cell cycle process; part of homologous chromosome pairing at meiosis; part of reciprocal meiotic recombination
